Organism: Homo sapiens
Source: miEAA, miRTarBase mature

microRNAs (33):
- hsa-miR-125a-5p
- hsa-miR-125b-5p
- hsa-miR-129-5p
- hsa-miR-2054
- hsa-miR-26a-5p
- hsa-miR-3120-5p
- hsa-miR-3183
- hsa-miR-345-3p
- hsa-miR-380-3p
- hsa-miR-4279
- hsa-miR-4287
- hsa-miR-4319
- hsa-miR-4469
- hsa-miR-4685-3p
- hsa-miR-4723-3p
- hsa-miR-4732-3p
- hsa-miR-4766-5p
- hsa-miR-488-3p
- hsa-miR-510-3p
- hsa-miR-5681a
- hsa-miR-670-5p
- hsa-miR-6730-5p
- hsa-miR-6740-3p
- hsa-miR-6769b-3p
- hsa-miR-6817-3p
- hsa-miR-6845-3p
- hsa-miR-6867-3p
- hsa-miR-6873-3p
- hsa-miR-6888-3p
- hsa-miR-7110-3p
- hsa-miR-7111-3p
- hsa-miR-7113-3p
- hsa-miR-942-5p

microRNA set: LINS1
